Organism: Caenorhabditis elegans
Source: WormEnrichr library GO Biological Process 2018
Set type: genes annotated to a Gene Ontology biological process

Genes (18):
daf-11 nlp-14 djr-1.2 hid-1 egl-21 nlp-1 daf-7 flp-16 djr-1.1 ragc-1 sesn-1 daf-15 kgb-1 lmtr-2 impt-1 raga-1 unc-31 gpa-3

Gene set: cellular response to oxygen-containing compound (GO:1901701)
